Abrus precatorius: curated Gene Ontology annotations
Source: UniProt-GOA
Evidence codes: IDA direct assay; ISS sequence or structural similarity; NAS non-traceable author statement; TAS traceable author statement

heterophilic cell-cell adhesion (biological process, GO:0007157)
- AAG (Agglutinin-1): involved in, NAS PMID:15474989

negative regulation of translation (biological process, GO:0017148)
- AAG: involved in, IDA PMID:10636890
- P11140 (Abrin-a): involved in, TAS PMID:2016300

positive regulation of endocytosis (biological process, GO:0045807)
- P11140: involved in, TAS PMID:2016300

carbohydrate binding (molecular function, GO:0030246)
- AAG: enables, TAS PMID:10636890

galactose binding (molecular function, GO:0005534)
- P11140: enables, TAS PMID:2016300

rRNA N-glycosylase activity (molecular function, GO:0030598)
- AAG: enables, NAS PMID:10636890; enables, ISS
- P11140: enables, TAS PMID:2016300
